Organism: Danio rerio
Source: FishEnrichr library Phenotype GeneRIF Predicted zscore
Set type: genes predicted for the term from their co-expression with genes already linked to it

Genes (62):
ascl1b bhlhe22 boc cav3 cdh2 cdon col18a1a col4a5 col4a6 cyp26c1 dbx1b dla dlx1a dlx5a draxina egfl6 en2a epha4a evx2 fabp7a gap43 gli2a gsk3ba hapln1a hoxd4a
irx4a isl2a kirrel1a mab21l1 mdka meis1b nes neurog1 nkx6-2 notch3 nr2e1 nr2f1a nr2f2 ntn1b otpa otpb otx2b pax6a pax6b pitx3 pou3f2b prdm12b s1pr1 shox six6b
slc1a2b sox2 sox5 sox9a tbx2a tmsb4x tnnt3a tnr tox vsx2 zeb1b zeb2a

Gene set: enteroendocrine cell differentiation
